Organism: Homo sapiens
Source: Enrichr library Rare Diseases AutoRIF Gene Lists
Set type: genes associated with a disease
Resource: https://amp.pharm.mssm.edu/geneshot/

Genes (100):
- CASP3 (caspase 3)
- FBL (fibrillarin rRNA 2'-O-methyltransferase)
- MAG (myelin associated glycoprotein)
- HSF1 (heat shock transcription factor 1)
- NFE2 (nuclear factor, erythroid 2)
- EGF (epidermal growth factor)
- LYN (LYN proto-oncogene, Src family tyrosine kinase)
- CD38 (CD38 molecule)
- ETS1 (ETS proto-oncogene 1, transcription factor)
- MPL (MPL proto-oncogene, thrombopoietin receptor)
- CDKN1A (cyclin dependent kinase inhibitor 1A)
- PF4 (platelet factor 4)
- CD4 (CD4 molecule)
- DHFR (dihydrofolate reductase)
- CD19 (CD19 molecule)
- SP1 (Sp1 transcription factor)
- EGR1 (early growth response 1)
- BCR (BCR activator of RhoGEF and GTPase)
- EPB41L2 (erythrocyte membrane protein band 4.1 like 2)
- TBXA2R (thromboxane A2 receptor)
- FOS (Fos proto-oncogene, AP-1 transcription factor subunit)
- JAK2 (Janus kinase 2)
- CD14 (CD14 molecule)
- COIL (coilin)
- JAK1 (Janus kinase 1)
- GRB2 (growth factor receptor bound protein 2)
- CD7 (CD7 molecule)
- CSF3R (colony stimulating factor 3 receptor)
- MAFK (MAF bZIP transcription factor K)
- REN (renin)
- MAF (MAF bZIP transcription factor)
- ADRA2A (adrenoceptor alpha 2A)
- EPO (erythropoietin)
- FLT3 (fms related receptor tyrosine kinase 3)
- CAPS (calcyphosine)
- KIT (KIT proto-oncogene, receptor tyrosine kinase)
- CDKN1B (cyclin dependent kinase inhibitor 1B)
- PML (PML nuclear body scaffold)
- MAK (male germ cell associated kinase)
- BAD (BCL2 associated agonist of cell death)
- PLCB1 (phospholipase C beta 1)
- FAS (Fas cell surface death receptor)
- CA2 (carbonic anhydrase 2)
- RHO (rhodopsin)
- CD33 (CD33 molecule)
- KLF1 (KLF transcription factor 1)
- LIF (LIF interleukin 6 family cytokine)
- EPOR (erythropoietin receptor)
- C2 (complement C2)
- STAT3 (signal transducer and activator of transcription 3)
- C3 (complement C3)
- GPI (glucose-6-phosphate isomerase)
- WT1 (WT1 transcription factor)
- TERT (telomerase reverse transcriptase)
- F3 (coagulation factor III, tissue factor)
- BOLL (boule RNA binding protein)
- PGP (phosphoglycolate phosphatase)
- CDK2 (cyclin dependent kinase 2)
- CD36 (CD36 molecule (CD36 blood group))
- MYC (MYC proto-oncogene, bHLH transcription factor)
- F5 (coagulation factor V)
- CD44 (CD44 molecule (IN blood group))
- HLA-A (major histocompatibility complex, class I, A)
- GAL (galanin and GMAP prepropeptide)
- CDK4 (cyclin dependent kinase 4)
- GAN (gigaxonin)
- GATA1 (GATA binding protein 1)
- CDK6 (cyclin dependent kinase 6)
- CD34 (CD34 molecule)
- F2 (coagulation factor II, thrombin)
- STAT1 (signal transducer and activator of transcription 1)
- SRC (SRC proto-oncogene, non-receptor tyrosine kinase)
- FLI1 (Fli-1 proto-oncogene, ETS transcription factor)
- ABO (ABO, alpha 1-3-N-acetylgalactosaminyltransferase and alpha 1-3-galactosyltransferase)
- ICAM1 (intercellular adhesion molecule 1)
- ABCB1 (ATP binding cassette subfamily B member 1)
- MYB (MYB proto-oncogene, transcription factor)
- RUNX1 (RUNX family transcription factor 1)
- MPO (myeloperoxidase)
- TAL1 (TAL bHLH transcription factor 1, erythroid differentiation factor)
- HLA-B (major histocompatibility complex, class I, B)
- TYR (tyrosinase)
- TPO (thyroid peroxidase)
- ADM (adrenomedullin)
- HPRT1 (hypoxanthine phosphoribosyltransferase 1)
- HMGB1 (high mobility group box 1)
- BCL2L1 (BCL2 like 1)
- TOP2A (DNA topoisomerase II alpha)
- TF (transferrin)
- PTGS2 (prostaglandin-endoperoxide synthase 2)
- C5 (complement C5)
- STMN1 (stathmin 1)
- BAX (BCL2 associated X, apoptosis regulator)
- CEBPA (CCAAT enhancer binding protein alpha)
- GATA2 (GATA binding protein 2)
- TG (thyroglobulin)
- TGFB1 (transforming growth factor beta 1)
- NPY (neuropeptide Y)
- CD2 (CD2 molecule)
- TNF (tumor necrosis factor)

Gene set: Di Guglielmo's syndrome
